Organism: Mus musculus
Source: Mouse Genome Informatics, Mammalian Phenotype annotations of single-gene genotypes

Genes whose perturbation gives this phenotype (2):
- Fgf10 (fibroblast growth factor 10): Fgf10<tm1Wss>/Fgf10<tm1Wss> PMID:12761848
- Pcdh15 (protocadherin 15): Pcdh15<av-5J>/Pcdh15<av-5J> PMID:16799054; Pcdh15<tm2.1Mll>/Pcdh15<tm2.1Mll> PMID:21427143

Phenotype: abnormal vestibular hair cell kinocilium morphology
any structural anomaly of the nonmotile primary cilium that is found at the apical surface of vestibular hair cells
Identifier: MP:0011064
Synonyms: abnormal vestibular hair cell kinocilia morphology
Parent terms: is a abnormal vestibular hair cell morphology; is a abnormal kinocilium morphology
